Organism: Mus musculus
Source: Alliance of Genome Resources disease annotations
Evidence codes: IEA electronic annotation

Associated genes (2):
- Chchd10 (coiled-coil-helix-coiled-coil-helix domain containing 10): implicated via orthology, IEA based on CHCHD10 (Hsa), Chchd2 (Dme), MIX17 (Sce)
- Chchd2 (coiled-coil-helix-coiled-coil-helix domain containing 2): implicated via orthology, IEA based on Chchd2 (Dme), MIX17 (Sce)

Disease: spinal muscular atrophy, Jokela type
A spinal muscular atrophy that is characterized by adult-onset of muscle cramps and fasciculations affecting the proximal and distal muscles of the upper and lower limbs and that has material basis in heterozygous mutation in the CHCHD10 gene on chromosome 22q11.
Identifier: DOID:0081356
Synonyms: SMAJ
Parent terms: is a autosomal dominant disease; is a spinal muscular atrophy
